focal segmental glomerulosclerosis 7
Caenorhabditis elegans, Alliance of Genome Resources disease annotations

A focal segmental glomerulosclerosis that has material basis in an autosomal dominant mutation of the PAX2 gene on chromosome 10q24.31.

Identifier: DOID:0111132
Synonyms: FSGS7
Parent terms: is a autosomal dominant disease; is a focal segmental glomerulosclerosis
Evidence codes: IEA electronic annotation

Associated genes (2):
- egl-38 (Paired box protein 5 homolog): implicated via orthology, IEA based on PAX2 (Hsa)
- pax-2 (Paired box protein 2 homolog): implicated via orthology, IEA based on PAX2 (Hsa)
